Organism: Mus musculus
Source: singleCellBase
Tissue: Spleen

Markers, PMID 31205032 (5):
- Havcr2 (hepatitis A virus cellular receptor 2)
- Ctla4 (cytotoxic T-lymphocyte-associated protein 4)
- Pdcd1 (programmed cell death 1)
- Lag3 (lymphocyte-activation gene 3)
- Entpd1 (ectonucleoside triphosphate diphosphohydrolase 1)

Markers, PMID 31205032 (4):
- Ccr7 (C-C motif chemokine receptor 7)
- Cd44 (CD44 antigen)
- Il7r (interleukin 7 receptor)
- Sell (selectin, lymphocyte)

Markers, PMID 31209400 (3):
Id3 Tcf7 Slamf6

Markers, PMID 31209400 (5):
Bcl2, Tcf7, Ccr7, Id3, Sell

Markers, PMID 32094169 (3):
Cd3e Cd8 Il7r

Markers, PMID 32641748 (3):
Cd69 Egr1 Itgae

Cell type: CD8 T cells, Spleen
Subtypes: Exhausted T cells; T memory cells; Progenitorlike CD8+ T cells; Memory precursor cells
Papers: Preoperative stimulation of resolution and inflammation blockade eradicates micrometastases | Single-cell RNA-seq reveals TOX as a key regulator of CD8 + T cell persistence in chronic infection | Interferon lambda promotes immune dysregulation and tissue inflammation in TLR7-induced lupus | Absence of central tolerance in Aire-deficient Mouse synergizes with immune-checkpoint inhibition to enhance antitumor responses
